# retarded heterochronic variations WBPhenotype:0000438

Organism: Caenorhabditis elegans
Source: WormEnrichr library Phenotypes WormBase 2018
Set type: genes associated with a phenotype

Genes (24):
ain-1, alg-1, apl-1, C05G5.7, C07H6.10, cgh-1, dcr-1, F59G1.10, F59G1.12, F59G1.13, F59G1.4, hmgr-1, let-7, lin-14, lin-29, lin-4, lit-1, nhl-2, pop-1, sea-2, T25C12.11, T25C12.12, tlp-1, vab-1
